Sm, Multiple tissues
Mus musculus, singleCellBase

Subtypes: Pharyngeal; Respiratory; Esophageal mesenchyme; Stomach mesenchyme populations; Duodenum mesenchyme population
Papers: Single cell transcriptomics identifies a signaling network coordinating endoderm and mesoderm diversification during foregut organogenesis
Tissue: Multiple tissues

Markers, PMID 32855417 (5):
- Vim (vimentin)
- Pdgfra (platelet derived growth factor receptor, alpha polypeptide)
- Tbx1 (T-box 1)
- Foxf1 (forkhead box F1)
- Prrx1 (paired related homeobox 1)

Markers, PMID 32855417 (6):
- Pdgfra (platelet derived growth factor receptor, alpha polypeptide)
- Wnt2 (WNT family member 2)
- Nkx6-1 (NK6 homeobox 1)
- Gata4 (GATA binding protein 4)
- Foxf1 (forkhead box F1)
- Vim (vimentin)

Markers, PMID 32855417 (6):
- Sfrp2 (secreted frizzled-related protein 2)
- Nkx6-1 (NK6 homeobox 1)
- Wnt4 (WNT family member 4)
- Pdgfra (platelet derived growth factor receptor, alpha polypeptide)
- Vim (vimentin)
- Foxf1 (forkhead box F1)

Markers, PMID 32855417 (5):
- Barx1 (BarH-like homeobox 1)
- Foxf1 (forkhead box F1)
- Hlx (H2.0-like homeobox)
- Pdgfra (platelet derived growth factor receptor, alpha polypeptide)
- Vim (vimentin)

Markers, PMID 32855417 (5):
- Foxf1 (forkhead box F1)
- Hand1 (heart and neural crest derivatives expressed 1)
- Hoxc8 (homeobox C8)
- Pdgfra (platelet derived growth factor receptor, alpha polypeptide)
- Vim (vimentin)
